mannosyltransferase activity
Homo sapiens, Gene Ontology annotations

Catalysis of the transfer of a mannosyl group to an acceptor molecule, typically another carbohydrate or a lipid.

Identifier: GO:0000030
Parent terms: is a hexosyltransferase activity
Child terms with annotated genes: alpha-1,6-mannosyltransferase activity (3); alpha-1,2-mannosyltransferase activity (4); alpha-1,3-mannosyltransferase activity (2); dolichyl-phosphate-mannose-protein mannosyltransferase activity (7); GPI mannosyltransferase activity (4); dolichyl-phosphate beta-D-mannosyltransferase activity (1); tRNA-queuosine(34) beta-mannosyltransferase activity (1); beta-1,4-mannosyltransferase activity (1); alpha-1,4-mannosyltransferase activity (1); GlcNAc(2)-PP-Dol mannosyltransferase activity (6)
Aspect: molecular function
Evidence codes: EXP inferred from experiment; IBA biological aspect of ancestor; IDA direct assay; IEA electronic annotation; IGI genetic interaction; IMP mutant phenotype; NAS non-traceable author statement; TAS traceable author statement

Genes annotated directly (9):
- POMT1 (protein O-mannosyltransferase 1): enables, TAS PMID:10366449; IMP PMID:28512129; IEA
- ALG12 (ALG12 alpha-1,6-mannosyltransferase): enables, TAS
- ALG3 (ALG3 alpha-1,3- mannosyltransferase): enables, IEA
- PIGZ (phosphatidylinositol glycan anchor biosynthesis class Z (Gwada blood group)): enables, EXP PMID:15208306; IGI with UniProtKB:Q04174 PMID:15208306
- POMT2 (protein O-mannosyltransferase 2): enables, IMP PMID:28512129; IEA
- DPY19L3 (dpy-19 like C-mannosyltransferase 3): enables, IDA PMID:29405629; IEA; IBA
- DPY19L1 (dpy-19 like C-mannosyltransferase 1): enables, IEA; IBA
- ALG1L2 (ALG1 chitobiosyldiphosphodolichol beta-mannosyltransferase like 2): enables, IEA; IBA
- ALG1 (ALG1 chitobiosyldiphosphodolichol beta-mannosyltransferase): enables, IEA; IBA

Genes annotated directly: enables, IBA (8):
DPY19L2 DPY19L2P2 DPY19L4 PIGM TMTC1 TMTC2 TMTC3 TMTC4

Complexes and other annotated entities (1):
- Glycosylphosphatidylinositol-mannosyltransferase I complex: enables, NAS PMID:32156170

Further genes annotated to more specific terms (8):
ALG11 ALG2 ALG9 DPM1 PIGB QTMAN PIGV TMEM260
